Organism: Xenopus tropicalis
Source: Gene Ontology annotations
Aspect: biological process
Evidence codes: IBA biological aspect of ancestor; IEA electronic annotation

Genes annotated directly (2):
- ar: acts upstream of or within, IEA | involved in, IBA
- rwdd1 (RWD domain containing 1): acts upstream of or within, IEA

GO term: androgen receptor signaling pathway
A nuclear receptor-mediated signaling pathway initiated by an androgen binding to an intracellular receptor of the nuclear receptor protein family, and ending with regulation of a downstream cellular process, e.g. transcription.
Identifier: GO:0030521
Synonyms: androgen receptor signalling pathway; nuclear-receptor-mediated androgen receptor signaling pathway
Parent terms: is a nuclear receptor-mediated steroid hormone signaling pathway
